Relations of Homo sapiens CABP4 in MSigDB transcription factor motif sets, through Pathway Commons

CABP4 has its expression controlled by PITX2; ZEB1.